Organism: Canis lupus familiaris
Source: Gene Ontology annotations
Aspect: cellular component
Evidence codes: IBA biological aspect of ancestor; IEA electronic annotation

Genes annotated directly (2):
- ITGA4: part of, IBA; IEA
- ITGB7: part of, IEA

GO term: integrin alpha4-beta7 complex
An integrin complex that comprises one alpha4 subunit and one beta7 subunit.
Identifier: GO:0034669
Synonyms: alpha4-beta7 integrin complex
Parent terms: is a integrin complex
